Organism: Drosophila melanogaster
Source: Alliance of Genome Resources curated wild-type expression

Genes expressed here (3):
- rho (rhomboid): (embryonic stage 11, RNA in situ) PMID:10572045; (embryonic stage 12, RNA in situ) PMID:10572045; 4 more
- ovo (ovo): (embryonic stage 10, RNA in situ) PMID:10421370; (embryonic stage 12, RNA in situ) PMID:10421370; 2 more
- Apc2 (Adenomatous polyposis coli 2): (embryonic stage 15, immunohistochemistry) PMID:10491393

Structure: denticle field anlage
A(n) anlage that develops into some denticle field primordium. It develops from some ventral epidermis primordium.
Identifier: FBbt:10005326
Parent terms: is a developing embryonic structure; is a anlage; is a ventral ectoderm derivative; part of late extended germ band embryo
